fast muscle myoblast
Danio rerio, FishEnrichr library Phenotype GeneRIF Predicted zscore

Set type: genes predicted for the term from their co-expression with genes already linked to it

Genes (67):
- ajuba (ajuba LIM protein)
- akt2 (AKT serine/threonine kinase 2)
- amotl2a (angiomotin like 2a)
- apela (apelin receptor early endogenous ligand)
- arf1 (ARF GTPase 1)
- aspm (assembly factor for spindle microtubules)
- ccnd1 (cyclin D1)
- cdc25b (cell division cycle 25B)
- cdh1 (cadherin 1, type 1, E-cadherin (epithelial))
- cdt1 (chromatin licensing and DNA replication factor 1)
- cemip2 (cell migration inducing hyaluronidase 2)
- chd7 (chromodomain helicase DNA binding protein 7)
- ctcf (CCCTC-binding factor (zinc finger protein))
- ctnna1 (catenin alpha 1)
- ddx39ab (DExD-box helicase 39Ab)
- dld (deltaD)
- dvl2 (dishevelled segment polarity protein 2)
- egfl7 (EGF like domain multiple 7)
- elavl1a (ELAV like RNA binding protein 1a)
- ephb4b (eph receptor B4b)
- erbb2 (erb-b2 receptor tyrosine kinase 2)
- esco2 (establishment of sister chromatid cohesion N-acetyltransferase 2)
- fbl (fibrillarin rRNA 2'-O-methyltransferase)
- fgfr1a (fibroblast growth factor receptor 1a)
- flt4 (fms related receptor tyrosine kinase 4)
- frem1b (Fras1 related extracellular matrix 1b)
- fzd7b (frizzled class receptor 7b)
- gpc4 (glypican 4)
- gspt1l (G1 to S phase transition 1, like)
- hcfc1a (host cell factor C1a)
- hdac1 (histone deacetylase 1)
- id1 (inhibitor of DNA binding 1, HLH protein)
- igf2bp1 (insulin like growth factor 2 mRNA binding protein 1)
- itga5 (integrin subunit alpha 5)
- krt8 (keratin 8)
- lfng (LFNG O-fucosylpeptide 3-beta-N-acetylglucosaminyltransferase)
- metap2b (methionyl aminopeptidase 2b)
- mych (myelocytomatosis oncogene homolog)
- ncaph (non-SMC condensin I complex, subunit H)
- nucleolin (nucleolin multifunctional protein)
- pard6gb (par-6 family cell polarity regulator gamma b)
- pou5f3 (POU domain, class 5, transcription factor 3)
- pwp2h (PWP2 small subunit processome component)
- rac1a (Rac family small GTPase 1a)
- rarab (retinoic acid receptor, alpha b)
- rbmx (RNA binding motif protein X-linked)
- rock2a (rho-associated, coiled-coil containing protein kinase 2a)
- ror2 (receptor tyrosine kinase-like orphan receptor 2)
- ryk (receptor like tyrosine kinase)
- sae1 (SUMO1 activating enzyme subunit 1)
- sall4 (spalt-like transcription factor 4)
- smad5 (SMAD family member 5)
- smarca4a (SWI/SNF related BAF chromatin remodeling complex subunit ATPase 4a)
- smo (smoothened, frizzled class receptor)
- snai1a (snail family zinc finger 1a)
- snu13b (SNU13 homolog, small nuclear ribonucleoprotein b (U4/U6.U5))
- sox11b (SRY-box transcription factor 11b)
- ssrp1a (structure specific recognition protein 1a)
- stab2 (stabilin 2)
- sulf1 (sulfatase 1)
- tbx16 (T-box transcription factor 16)
- tdgf1 (teratocarcinoma-derived growth factor 1)
- ttk (ttk protein kinase)
- uhrf1 (ubiquitin-like with PHD and ring finger domains 1)
- vangl2 (VANGL planar cell polarity protein 2)
- wls (Wnt ligand secretion mediator)
- yap1 (Yes1 associated transcriptional regulator)
